cellular response to interleukin-13
Homo sapiens, Gene Ontology annotations

Any process that results in a change in state or activity of a cell (in terms of movement, secretion, enzyme production, gene expression, etc.) as a result of an interleukin-13 stimulus.

Identifier: GO:0035963
Synonyms: cellular response to IL-13
Parent terms: is a response to interleukin-13; is a cellular response to cytokine stimulus
Child terms with annotated genes: interleukin-13-mediated signaling pathway (7)
Aspect: biological process
Evidence codes: IEA electronic annotation; IMP mutant phenotype; ISS sequence or structural similarity

Genes annotated directly (2):
- ALOX15 (arachidonate 15-lipoxygenase): involved in, IMP PMID:21831839
- SHPK (sedoheptulokinase): involved in, ISS; IEA

Further genes annotated to more specific terms (7):
- CD300LF (CD300 molecule like family member f)
- IL13 (interleukin 13)
- IL13RA1 (interleukin 13 receptor subunit alpha 1)
- IL13RA2 (interleukin 13 receptor subunit alpha 2)
- IL4R (interleukin 4 receptor)
- JAK1 (Janus kinase 1)
- STAT6 (signal transducer and activator of transcription 6)
